presynaptic dense core vesicle exocytosis
Homo sapiens, SynGO

GO term: GO:0099525

Annotated genes (8):
- CADPS (calcium dependent secretion activator): PMID 25719439 (cultneuron, optical, knockout); PMID 20515653 (cultneuron, generic, patchclamp, knockout)
- DNM3;DNM1;DNM2: PMID 25904335 (intacttissue, wffluo, knockout)
- RAB10 (RAB10, member RAS oncogene family): PMID 23100538 (intacttissue, wffluo, knockout, rnai, antibody)
- RAB5B (RAB5B, member RAS oncogene family): PMID 23100538 (intacttissue, wffluo, knockout, rnai, antibody)
- RIMS1 (regulating synaptic membrane exocytosis 1): PMID 31679900 (cultneuron, phluorin, knockout)
- SNAP25 (synaptosome associated protein 25): PMID 28404788 (cultneuron, wffluo, phluorin, knockout)
- STXBP1 (syntaxin binding protein 1): PMID 18031683 (cultneuron, generic, patchclamp, knockout)
- SYT10 (synaptotagmin 10): PMID 28683263 (intacttissue, patchclamp, knockout)
